ELF1 (E74 like ETS transcription factor 1)
Homo sapiens, ChEA3 tissue library, circulatory

Content: genes co-expressed with the factor in samples of this tissue

Co-expressed genes (300):
PTPN7, CD69, CXCL16, STAT5A, CDKN1B, ATF3, KMT2E, ARID4B, RSBN1L, ISG20, PTPN6, FNBP4, RYBP, RBM48, GPR171, RP11-569A2.2, SH2D1A, PIK3R5, LGALS2, TRGV10, TAF3, FGR, MAP4K1, TAGAP, PRKCQ,
TMEM52B, TIGIT, MYO1G, PRF1, MRNIP, RPL29P25, SON, NAMPTP1, IMMP1LP2, ZCCHC10, SNX16, CDC42SE2, RP11-402J7.2, ATXN7L1, APOC2, BAZ1A, PTGER4, TNFSF8, SIRT1, CDC42P6, EPC1, FAM153A, TBX19, BTG1, LSM3P3,
SAMSN1, CD7, RP11-566K19.12, IRF8, CEBPZ, IL2RB, RP11-183C12.1, CTLA4, BEND2, ZNF257, RPS8P6, SPNS3, TRPM2, GTF2IRD1P1, HLA-DRB2, UBBP3, KLF6, RP11-254B13.4, FTH1P3, WIPF1, S100A9, BOLL, FTH1P4, ARHGAP30, APOBEC3H,
BICDL1, ERICH1, CCT6A3P, TRAV12-3, GCH1, AC079834.1, WHAMM, AL353898.1, CSPP1, RP3-399J4.2, ITGAL, TDP2, PDCD1, RP11-631M6.2, HSD17B7P2, FRG1KP, THAP2, OFD1, RP2, PINLYP, CCR7, SEMA4D, ESF1, NELL2, SETD2,
CXCR3, XXBAC-BCX105G6.12, APOC1P1, HLA-DRB8, CELA2A, ADGRG4, TMEM239, RPL21P44, OR8S1, SIRPB3P, EOMES, HCK, CTD-2651B20.5, SLC25A41, PCDHB19P, AC090154.1, CLEC4A, RP11-262M14.2, BCRP3, IPO7P1, TNFRSF18, CTB-88F18.3, HMGB1P18, ARL4AP2, CTD-2014B16.2,
ARL4AP1, DOK2, TRGV2, P2RX4, SYF2, IL18, FAM133B, RP11-270C12.3, S100A8, RP3-323K23.3, GCC2, AMZ2P2, TBX21, CD300A, RPL21P2, HLA-DRA, ITGB7, RPL7P54, CFHR3, SLC6A11, AC009302.2, RP11-451M19.2, RP11-490K7.4, RP11-25H11.1, RP11-108B14.4,
NOD2, RP11-288H12.3, SCN3B, RP11-216N21.1, RP11-497K15.1, AQP9, JAKMIP2, SCAF4, SMPD4P1, RPL21P136, RP11-502F1.2, STXBP3, CTSG, RP5-1053E7.2, TRGC1, RPL21P107, GPR84, RP11-466F5.9, RP13-483F6.2, MORN3, MRPL37P1, RP11-347J14.4, RAC1P1, TNRC6C, RP11-439K3.4,
RPL23AP58, HNRNPA1P3, RP11-249C24.12, HSPE1P7, SNRPEP7, DDX10P1, FPR2, RP11-23J18.1, AC073551.1, PABPC1P3, DDX18, RP3-481F12.1, TRPM6, RGS13, GCLC, DSG3, RP3-437C15.1, DOCK2, CTR9, RPL35P9, RP13-228J13.6, RP11-330L19.2, DMRT1, CYRIB, ALOX5AP,
ELOCP32, PRR13P5, EIF1P3, PPIAP20, RP13-580B18.1, KBTBD8, RP11-209A2.1, CTA-242H14.1, MIA2, AC006445.7, CEP135, RPL23AP3, CRTAM, AC006445.6, SDCBP, RP11-157F20.1, NSRP1P1, RP11-115D7.3, RP11-164N20.2, IPMKP1, RP3-403A15.1, AC098828.3, RPL21P41, HSPE1P18, HPGDS,
RP11-30K9.7, TSC22D3, AC015977.5, RP1-140K8.2, CYCSP46, SNX31, USP9YP3, NPM1P48, CYP2F1, EIF1P5, TMPRSS11BNL, AC004938.5, GNG5P3, LPAL2, RP11-91I11.1, TSPAN32, RPL12P30, ARID4A, AC096649.1, RPL38P4, RP11-104C4.6, AL138479.3, LYLDT1, TRGV3, ZNF14,
ARHGAP9, RP11-307O1.1, ELOCP18, RPS6P22, SP140, RP11-162A23.5, RPS14P8, PTENP1, RP11-310N16.1, RPL5P20, DUSP2, AC005086.1, RPL21P40, CRIP1P4, CCL15, CH17-472G23.2, RP13-235E23.1, TRAJ53, AF277315.13, CASP16P, RP5-827C21.1, ALK, RPL23AP75, TBCAP3, RP11-364B6.2,
CCDC174, RP11-478C6.4, KRASP1, CLECL1, AC104843.4, ABCG5, CXorf65, RP11-436J20.1, RP11-70F11.2, ATP13A5, HIF1AP1, OR7E94P, RP11-425L10.1, RP11-328L11.1, RP11-331G2.6, FUT6, FAM217B, YWHAEP7, HSPE1P5, RP11-666A8.11, CYCSP55, NPAP1P3, TMEM210, TRAF6P1, RPL21P42
